CORUM Protein Complexes
Organism: Homo sapiens
Source: Harmonizome
Proteins participating in complexes by manual literature curation

TAF11, TAF5, TAF6, TAF9, TBP (Transcription initiation factor complex (TAF5, TAF6, TAF9, TAF11, TBP))
MTOR, RPTOR (mTOR-signaling complex (mTOR/FRAP1, RAPTOR))
ACTA2, MYH9, MYL12A, MYL6, WAS, WIPF1 (WIP-WASp-actin-myosin-IIa complex)
SUCLA2, SUCLG1 (Succinyl-CoA synthetase, ADP-forming; A heterodimeric enzyme complex, composed of an alpha and beta chain, most usually found in (but not limited to) bacteria. Functions in the TCA cycle, hydrolyzing succinyl-CoA into succinate and CoA, thereby forming ATP. (Gene Ontology, GO_0009361))
APH1B, NCSTN, PSEN1, PSENEN (Gamma-secretase complex (APH1B, PSEN1, PSENEN, NCSTN))
POU2AF1, POU2F1, TLE1 (OCT1-OBF1-DNA-TLE1 complex)
CRMP1, MICAL1, PLXNA1 (CRMP-MICAL-PlexinA1 complex, induced by SEMA3A)
CHEK1, CUL1 (Ubiquitin E3 ligase (CHEK1, CUL1))
MSH2, MSH3 (MutS-beta complex; A heterodimer involved in binding to and correcting insertion/deletion mutations. In human the complex consists of two subunits, MSH2 and MSH3. (Gene Ontology, GO_0032302))
BAZ1A, SMARCA5 (ATP-utilizing chromatin assembly and remodeling factor (hACF) complex)
MT-ND1, NDUFAF1 (Respiratory chain complex I (incomplete NDUFAF1 assembly), mitochondrial)
LCP2, PLCG2 (PLC-gamma-2-SLP-76 complex)
SRC, SYN1 (Src-dynamin-synapsin complex)
RIGI, TRIM25 (Ubiquitin E3 ligase (TRIM25, DDX58))
BLM, MLH1, RMI1, TOP3A (BLM complex III)
ERCC3, GTF2H1, GTF2H2, GTF2H3, GTF2H4 (TFIIH transcription factor core complex)
DMD, NOS1 (Nitric oxide synthase-dystrophin complex, skeletal muscle; A protein complex that includes alpha-, beta1-, beta2-syntrophins and syntrophin-like proteins; the syntrophin complex binds to the second half of the carboxy-terminal domain of dystrophin; also associates with neuronal nitric oxide synthase. (Gene Ontology, GO_0016013))
CRY2, CUL1, FBXL3, SKP1 (Ubiquitin E3 ligase (CRY2, SKP1A, CUL1, FBXL3))
BCAS2, CDC5L, GCN1, HSPA8, PLRG1, PRPF19 (CDC5L core complex)
SDHA, SDHB, SDHC, SDHD (Succinate dehydrogenase complex II (EC 1.3.5.1), mitochondrial)
ARHGAP10, CTNNA1 (Cell-cell junction complex (ARHGAP10-CTNNA1))
DTNA, SNTB1, SNTB2, SNTG1 (Muscle-derived dystrobrevin-syntrophin complex)
CSTF1, CSTF2, CSTF3 (Cleavage stimulation factor)
CHD3, HDAC2, MBD3, MTA2, RBBP4, RBBP7 (HDAC2-asscociated core complex)
MAML1, NOTCH1, RBPJ (MAML1-RBP-Jkappa-Notch1 complex; A protein complex that consists of the intracellular domain of Notch1 (ICN1), the DNA-binding transcription factor RBP-Jkappa, and the transcriptional coactivator Mastermind-like-1 (MAML1); the complex is involved in transcriptional activation in response to Notch-mediated signaling. (Gene Ontology, GO_0002193))
MTOR, RPTOR (mTOR-signaling complex)
CLNS1A, PRMT5, SNRPB, SNRPD1, SNRPD2, SNRPD3 (20S methylosome and RG-containing Sm protein complex)
EPOR, ITPR2, PLCG1 (Epo-R-PLC-gamma 1-IP(3)R type II-TRPC2 signaling complex)
LCK, NOTCH1, PIK3R1 (Notch1-p56lck-PI3K complex)
SS18L1, SYCP2 (Cohesin complex, incomplete (Sycp2, Crest/Ss18I1))
